Gene list: PMC4288257 F5
Species: Homo sapiens
Database: Enrichr library PFOCR Pathways 2023
Study: PMC4288257
Set type: genes read from a pathway figure of a published paper
Resource: https://pfocr.wikipathways.org/

Genes (35):
- ACAA1 (acetyl-CoA acyltransferase 1)
- ACAA1A
- ACAA2 (acetyl-CoA acyltransferase 2)
- ACAT1 (acetyl-CoA acetyltransferase 1)
- ACAT2 (acetyl-CoA acetyltransferase 2)
- ACAT3
- ACD (ACD shelterin complex subunit and telomerase recruitment factor)
- ACLY (ATP citrate lyase)
- ACSF2 (acyl-CoA synthetase family member 2)
- ACSL1 (acyl-CoA synthetase long chain family member 1)
- ACSL5 (acyl-CoA synthetase long chain family member 5)
- ALDOB (aldolase, fructose-bisphosphate B)
- EHHADH (enoyl-CoA hydratase and 3-hydroxyacyl CoA dehydrogenase)
- FABP1 (fatty acid binding protein 1)
- FAS (Fas cell surface death receptor)
- FBP1 (fructose-bisphosphatase 1)
- FH (fumarate hydratase)
- FLNB (filamin B)
- GAPDH (glyceraldehyde-3-phosphate dehydrogenase)
- GAPDH-PS15
- GBE1 (1,4-alpha-glucan branching enzyme 1)
- GPD1 (glycerol-3-phosphate dehydrogenase 1)
- HMGCL (3-hydroxy-3-methylglutaryl-CoA lyase)
- HMGCS2 (3-hydroxy-3-methylglutaryl-CoA synthase 2)
- IDH1 (isocitrate dehydrogenase (NADP(+)) 1)
- LDHA (lactate dehydrogenase A)
- MDH1 (malate dehydrogenase 1)
- PC (pyruvate carboxylase)
- PCX
- PGAM1 (phosphoglycerate mutase 1)
- PGAM2 (phosphoglycerate mutase 2)
- PGD (phosphogluconate dehydrogenase)
- PGM1 (phosphoglucomutase 1)
- PYGL (glycogen phosphorylase L)
- TKT (transketolase)
